Organism: Dictyostelium discoideum
Source: Gene Ontology annotations
Aspect: molecular function
Evidence codes: IBA biological aspect of ancestor

Genes annotated directly (3):
- DDB_G0288873 (CHR group protein): enables, IBA
- rad54 (CHR group protein): enables, IBA
- rad54b (CHR group protein): enables, IBA

GO term: DNA translocase activity
Generation of movement along a single- or double-stranded DNA molecule, driven by ATP hydrolysis.
Identifier: GO:0015616
Parent terms: is a ATP-dependent activity, acting on DNA
